axonemal microtubule depolymerization
Homo sapiens, Gene Ontology annotations

The removal of tubulin heterodimers from one or both ends of an axonemal microtubule. An axonemal microtubule is a microtubule in the axoneme of a cilium or flagellum; an axoneme contains nine modified doublet microtubules surrounding a pair of single microtubules.

Identifier: GO:0060404
Parent terms: is a cytoplasmic microtubule depolymerization; is a cilium disassembly
Aspect: biological process
Evidence codes: IEA electronic annotation; ISS sequence or structural similarity

Genes annotated directly (1):
- KIF19 (kinesin family member 19): involved in, ISS; IEA
